Organism: Homo sapiens
Source: Enrichr library Rummagene signatures
Set type: gene sets mined from supplementary tables of open-access papers
Resource: https://rummagene.com/

Labelled up (1844):
ABCA1, ABCA12, ABCA3, ABCA5, ABCC2, ABCD3, ABCG1, ABCG2, ABHD2, ABHD3, ABL1, ABLIM3, ABR, ABTB2, ACACB, ACBD7, ACO1, ACOX2, ACP2, ACSL1, ACSL4, ACSS2, ACTBL2, ADA, ADAM19,
ADAM23, ADAMTS12, ADAMTS15, ADAMTS9, ADGRF5, ADGRG1, ADGRG2, ADGRL1, ADORA2B, AFAP1L1, AFAP1L2, AFDN, AGMO, AGO4, AGPS, AGR2, AHNAK2, AHR, AK5, AKR1B10, AKR1B15, AKR1C1, AKR1C2, AKR1C3, AKR1C4,
ALDH3A1, ALDH3A2, ALDH4A1, ALDOC, ALKBH8, ALOX5AP, ALPG, ALPI, ALPK2, ALPP, ALX1, AMPD3, ANAPC1, ANGPTL4, ANK2, ANKEF1, ANKLE2, ANKRD22, ANKRD44, ANLN, ANO9, ANP32E, ANPEP, ANTXR2, ANXA13,
ANXA3, ANXA4, AP1S3, APBB2, APOBEC3B, APOBEC3D, APOBEC3F, APOBEC3G, APOBEC3H, APOD, APOH, APOL1, APOL2, APOL6, APPL2, AQP3, AR, AREG, ARHGAP10, ARHGAP11A, ARHGAP18, ARHGAP19, ARHGAP26, ARHGAP29, ARHGAP42,
ARHGEF26, ARHGEF28, ARID5A, ARL13A, ARL4D, ARNT2, ARRB1, ARRB2, ARSI, ARSJ, ASAP2, ASB4, ASB9, ASF1B, ASPH, ASPHD2, ASPM, ASRGL1, ASS1, ATAD2, ATAD5, ATL1, ATOSB, ATP13A2, ATP13A3,
ATP1A3, ATP6V0D2, ATP8B4, ATP9A, AUNIP, AURKA, AURKB, AVPI1, B2M, B3GNT5, B4GALT1, B4GALT4, BAAT, BAG2, BAMBI, BARD1, BCAS1, BCL2A1, BCL2L11, BCO1, BDH1, BDKRB1, BDKRB2, BEAN1, BHLHE40,
BIN1, BIRC2, BIRC3, BIRC5, BIRC8, BLM, BLOC1S2, BMAL1, BMAL2, BMERB1, BMF, BMP1, BMP2, BMP4, BMP6, BMP7, BMPER, BMPR2, BNC2, BPGM, BRCA1, BRCA2, BRIP1, BSDC1, BTN2A1,
BTN2A2, BTN2A3P, BUB1, C1QTNF1, C1QTNF6, C1R, C1RL, C1S, C2CD5, C3, C3AR1, C4BPA, C5, CA11, CA12, CA2, CA8, CA9, CABLES1, CACHD1, CACNB3, CALB2, CALCOCO1, CALHM5, CALML4,
CAMK1D, CAMK2D, CAP2, CAPRIN2, CAT, CAVIN2, CBLN2, CCBE1, CCDC138, CCDC146, CCDC18, CCDC198, CCDC34, CCDC80, CCDC86, CCDC93, CCL2, CCL20, CCL5, CCN1, CCN2, CCNA2, CCNB1, CCNB2, CCND1,
CCND3, CCNE2, CCNF, CCNG2, CCNYL1, CCNYL2, CCNYL3, CD14, CD24, CD274, CD302, CD38, CD55, CD59, CD82, CD99L2, CDC20, CDC25A, CDC25B, CDC42EP2, CDC42SE1, CDC6, CDC7, CDCA2, CDCA3,
CDCA5, CDCA7, CDCA7L, CDCA8, CDCP1, CDH1, CDH11, CDH17, CDH19, CDH2, CDH4, CDH6, CDK5RAP2, CDK6, CDKN1A, CDKN3, CEACAM1, CEACAM5, CEACAM6, CEACAM7, CEBPD, CEMIP, CENPA, CENPE, CENPF,
CENPH, CENPI, CENPK, CENPL, CENPQ, CENPU, CEP126, CEP128, CEP152, CEP170, CEP20, CEP55, CEP78, CERCAM, CERK, CES1, CES1P1, CFH, CFHR1, CFHR2, CFI, CFLAR, CHAC1, CHAC2, CHAF1A,
CHAF1B, CHD9, CHEK2, CHFR, CHML, CHMP4C, CHRNA3, CHRNA9, CHRNB4, CHST11, CHST3, CHST5, CHST6, CIP2A, CIT, CITED4, CKAP2, CKB, CLCN6, CLDN1, CLDN4, CLDN7, CLEC4E, CLIC4, CLIP2,
CLMN, CLN8, CLSPN, CLSTN1, CMTM3, CNIH3, CNKSR3, CNNM1, CNNM4, CNTN1, COL12A1, COL1A1, COL27A1, COL4A1, COL4A2, COL5A1, COL5A2, COQ3, CORO2B, CP, CPA4, CPAP, CPEB2, CPLX2, CPS1,
CREB3L1, CREB3L3, CRLF1, CRLF2, CRMP1, CRTAC1, CRYAB, CSF1, CSF2RA, CSGALNACT1, CSGALNACT2, CSRNP1, CSRP1, CSRP2, CTDSP2, CTH, CTIF, CTNNAL1, CTPS1, CTSL, CTSO, CTSS, CTSV, CTTNBP2, CTTNBP2NL,
CUTC, CWF19L1, CXCL1, CXCL10, CXCL11, CXCL16, CXCL2, CXCL3, CXCL5, CXCL6, CYB5A, CYB5B, CYLD, CYP1B1, CYP2S1, CYP4A11, CYP4A22, CYP4F11, CYP4F12, CYP4F2, CYP4F3, CYP51A1, CYRIA, CYTH1, DAAM1,
DACT1, DAPK1, DAPK3, DBF4, DBP, DCBLD1, DCLK2, DCLRE1A, DDAH2, DDIAS, DDIT4L, DDR2, DDX60, DEFB1, DENND11, DENND2B, DENND5A, DEPDC1, DEPDC1B, DEPDC7, DEPTOR, DGKA, DGKD, DHFR, DHFR2,
DHRS11, DHRS7, DIAPH3, DIO2, DIS3L, DIXDC1, DLGAP5, DLL4, DNA2, DNAAF9, DNAH14, DNAH17, DNAJB2, DNAJB9, DNAJC3, DNER, DNMBP, DNMT3B, DOCK10, DOCK2, DOCK4, DOK4, DOLPP1, DPEP1, DPYSL3,
DRAM1, DRAXIN, DRD1, DSC2, DSCC1, DSE, DSG2, DSN1, DTL, DTYMK, DUSP10, DUSP16, DUSP4, DUT, DYSF, DZIP3, E2F1, E2F7, E2F8, EBI3, ECE1, ECT2, EDEM1, EDIL3, EDNRA,
EEA1, EEIG2, EEPD1, EFEMP1, EFHD1, EFHD2, EFNA1, EFNA3, EFNB1, EFR3B, EGFR, EGLN3, EHD1, EHF, EIF4E3, ELF3, ELF4, ELK3, ELL2, ELMO1, ELMOD1, ELOVL6, ELOVL7, EME1, EML1,
EML4, ENDOD1, ENO2, ENO3, ENPP1, ENTPD7, EOGT, EOMES, EPCAM, EPHB2, EPHX1, ERCC6L, EREG, ERMP1, ESAM, ESCO2, ESPL1, ETFB, ETNK2, ETS1, ETS2, ETV6, EVI2B, EXO1, EXOC6,
EXOSC2, EYA4, F2R, F2RL1, F3, FA2H, FABP4, FAM114A1, FAM13A, FAM167A, FAM171A1, FAM171A2, FAM174B, FAM177A1, FAM43A, FAM89B, FANCB, FANCD2, FANCG, FANCM, FANK1, FAP, FARSB, FBN1, FBXO32,
FBXO43, FBXO5, FCHO2, FCRLA, FDPS, FEN1, FERMT1, FERMT2, FGA, FGB, FGD4, FGD6, FGF12, FGF5, FGFR1, FGG, FGL1, FH, FHL1, FHOD3, FIGN, FIGNL1, FILIP1L, FITM2, FLNA,
FLOT1, FLRT2, FLRT3, FMNL3, FNDC3A, FNIP2, FOXA1, FOXD1, FOXM1, FOXN3, FOXO1, FOXP1, FOXRED1, FOXRED2, FPR1, FRMD5, FRMD6, FRMD8, FRMD8P1, FRYL, FSCN1, FSTL3, FURIN, FYB1, G0S2,
GABARAPL1, GABARAPL3, GABBR1, GABBR2, GABRB2, GABRE, GADD45B, GAL, GAL3ST1, GALM, GALNT1, GALNT10, GALNT12, GALNT16, GALNT18, GAS2L3, GATA6, GBE1, GBP1, GBP2, GBP3, GCH1, GCLC, GCLM, GCNT1,
GCNT2, GCNT4, GDF15, GDPD3, GDPGP1, GEM, GEMIN4, GEN1, GFPT2, GFRA1, GFRA2, GGCT, GGT5, GINS1, GINS2, GINS4, GJB2, GKN2, GLI2, GLIPR2, GLP2R, GLRX, GMNN, GNA12, GNG4,
GNPTAB, GOLGA7B, GPAM, GPC6, GPN3, GPNMB, GPR141, GPR156, GPR160, GPR161, GPR176, GPR37, GPR87, GPRC5B, GPX2, GRAMD1A, GRAMD1B, GRAMD2B, GRB10, GRB14, GREM1, GRHL3, GSAP, GSE1, GSTCD,
GSTM1, GSTM5, GSTO1, GTSE1, GULP1, H1-2, H1-3, H1-5, H2AC12, H2AC21, H2AC4, H2AC7, H2AC8, H2AZ1, H2BC13, H2BC5, H3C13, H3C14, H3C15, H3C2, H4C1, H4C11, H4C12, H4C13, H4C14,
H4C15, H4C16, H4C2, H4C3, H4C4, H4C5, H4C6, H4C8, H4C9, HAPLN3, HAS2, HASPIN, HAT1, HAUS6, HAVCR2, HBEGF, HEATR3, HEATR5A, HECA, HECW1, HELLS, HERPUD1, HGD, HHIP, HHIPL2,
HILPDA, HIVEP2, HJURP, HKDC1, HLA-DMB, HLTF, HMGA2, HMGB2, HMGB3, HMGN2, HMGN3, HMMR, HNF1B, HNF4A, HOOK3, HOXB9, HOXD10, HOXD11, HPS3, HROB, HS3ST3B1, HS6ST1, HSD17B6, HSD3B7, HSDL2,
HSPA12A, HSPA14, HSPA4L, HTR1D, HTR2B, HTRA1, HTRA3, HUNK, HYCC1, HYCC2, HYLS1, ICA1, ICAM1, ID2, IDO1, IER3, IFFO2, IFI44, IFIH1, IFIT1, IFIT1B, IFIT2, IFIT3, IFITM2, IFITM3,
IFNE, IFNGR1, IFNGR2, IGFBP1, IGFL2, IGFL3, IGFL4, IGSF10, IGSF11, IGSF9B, IKBKE, IL11, IL12A, IL1A, IL1B, IL1R1, IL23A, IL31RA, IL33, IL3RA, IL4R, IL6, IL6R, IL7R, IMMP1L,
IMPA2, INAVA, INCENP, INHBA, INO80C, INPP4B, INSIG1, IQGAP2, IRAK2, IRF1, IRF2BPL, IRF9, ISM1, ISYNA1, ITGA11, ITGA2, ITGA5, ITGAV, ITGB3, ITGB3BP, ITGB4, ITGB6, ITGB8, ITIH2, ITPR2,
ITPR3, ITPRIP, ITPRIPL2, ITSN2, IVNS1ABP, JAG1, JAK1, JARID2, JDP2, JUN, JUNB, KANK4, KANSL3, KBTBD7, KCNE4, KCNG1, KCNH1, KCNJ15, KCNJ2, KCNJ6, KCNK5, KCNMA1, KCNN4, KCNS3, KCTD11,
KCTD14, KCTD6, KDELR3, KDM6B, KDM7A, KDSR, KHK, KIAA0040, KIAA1549L, KIF11, KIF14, KIF15, KIF16B, KIF18A, KIF18B, KIF20B, KIF21B, KIF22, KIF23, KIF24, KIF2C, KIF3C, KIF4A, KIF4B, KIF5A,
KIFAP3, KIFC1, KIRREL1, KIRREL3, KITLG, KLB, KLF11, KLF12, KLF6, KLF7, KLHL21, KLHL24, KLHL5, KNL1, KNSTRN, KNTC1, KPNA7, KRT4, L2HGDH, LACC1, LAMB3, LAMC2, LARP6, LBH, LBP,
LCE1B, LCE1C, LCE1E, LCE1F, LCE3A, LCE3B, LCE3C, LCE3D, LCE3E, LFNG, LGR4, LGSN, LHFPL2, LHFPL6, LHX8, LIMD1, LIMK1, LIMK2, LIMS1, LIN28B, LIN7A, LIN9, LIPG, LIPH, LLGL2,
LMCD1, LMNB1, LMO1, LMO7, LONRF1, LOX, LOXL2, LOXL4, LPAR1, LPCAT2, LPXN, LRCH1, LRMDA, LRP1, LRP12, LRP5, LRR1, LRRC15, LRRC8C, LRRC8D, LRRN2, LSM3, LSM5, LSS, LTBP2,
LTBP3, LTBP4, LUM, LURAP1L, LUZP1, LY6E, LYAR, LYST, MACO1, MAD2L1, MAF, MAGI3, MALL, MAML2, MAML3, MAMLD1, MAN2B1, MANBA, MANSC1, MAP1LC3A, MAP2K2, MAP2K6, MAP3K4, MAP3K8, MAP4K4,
MAP7D2, MAPRE2, MARCHF2, MARCHF3, MARCHF4, MARK1, MATN2, MATN3, MB21D2, MBOAT2, MCL1, MCM10, MCM2, MCM3, MCM4, MCM5, MCM6, MCM8, MCU, MDGA1, MED13L, MED15, MEDAG, MEIS1, MELK,
MEX3B, MFAP3L, MFGE8, MFHAS1, MFSD12, MFSD2A, MICAL1, MICAL2, MID1, MILR1, MINAR1, MIS18BP1, MITF, MKI67, MLKL, MLXIP, MMACHC, MMD, MMP1, MMP10, MMP2, MMP24, MMP7, MMP9, MMS22L,
MN1, MND1, MNDA, MNS1, MOB3B, MORC4, MOSPD1, MOXD1, MPHOSPH9, MPV17L, MR1, MRAS, MRC2, MRE11, MREG, MRGPRX2, MRGPRX3, MRPL39, MRTO4, MSANTD3-TMEFF1, MSC, MSH2, MSN, MSX2, MT1X,
MT2A, MTARC1, MTBP, MTFR2, MTNR1A, MTSS1, MTSS2, MUC1, MVD, MX1, MX2, MXD1, MYB, MYBL1, MYBL2, MYLK, MYO1B, MYO1D, MYO5C, MYO9B, MYOCD, MYOF, MYPN, MYRF, NAA38,
NALCN, NAMPT, NAPEPLD, NAT10, NAV1, NAV2, NAV3, NBEAL2, NCALD, NCAPD2, NCAPD3, NCAPG2, NCAPH, NCF2, NCKAP5, NCOA4, NCOA7, NCOR2, NDC1, NDC80, NDRG1, NDST1, NEBL, NECAB1, NEIL3,
NEK2, NEK7, NEXN, NFE2L3, NFIA, NFKB1, NFKB2, NFKBIA, NFKBIE, NFYB, NGEF, NHS, NIBAN1, NIBAN2, NID1, NID2, NIPAL1, NIPAL4, NKAIN4, NKX3-1, NOS1, NOTCH2, NOTCH3, NOX4, NPR3,
NPTX1, NPTXR, NPY1R, NR0B1, NR1D2, NR1H4, NR2F2, NR4A1, NR4A2, NRG1, NRG4, NRIP3, NRP2, NT5C2, NT5E, NTN4, NTRK3, NTS, NUAK1, NUAK2, NUF2, NUP107, NUP155, NUP35, NUP62CL,
NUSAP1, OAS1, OASL, OCIAD2, ODAPH, OGFRL1, OIP5, OLFM2, OLFML3, OLR1, OPTN, OR52H1, ORC1, ORC3, ORC6, OSMR, OTUB2, OTUD1, OTULINL, OXCT1, OXTR, P2RY1, P2RY2, P2RY6, P3H2,
P4HA1, P4HA2, P4HA3, PACS1, PACSIN3, PADI2, PALLD, PALM2AKAP2, PANX1, PAQR5, PARD6B, PARP12, PARP14, PARP8, PARP9, PARPBP, PAX6, PBK, PBX1, PCDH9, PCDHB13, PCDHB2, PCDHB6, PCDHB8, PDCD1LG2,
PDE11A, PDE12, PDE1C, PDE3A, PDE3B, PDE5A, PDE7A, PDE7B, PDE8B, PDGFB, PDGFC, PDGFD, PDGFRA, PDGFRL, PDHX, PDK1, PDK4, PDLIM7, PDP1, PEA15, PEG10, PELI1, PER2, PGM2L1, PGM3,
PHC2, PHGDH, PHLDB1, PID1, PIEZO1, PIGF, PIK3AP1, PIK3CD, PIK3IP1, PIMREG, PINK1, PIR, PITPNC1, PITPNM1, PKIA, PKIB, PLA2G4A, PLA2G4C, PLA2R1, PLAC8, PLAT, PLAUR, PLCB4, PLCE1, PLCH1,
PLEK2, PLEKHA2, PLEKHA7, PLEKHG1, PLEKHH2, PLEKHO1, PLIN2, PLK1, PLK4, PLOD2, PLPP3, PLPP4, PLS1, PLSCR3, PLXDC2, PLXNA2, PLXNA3, PMAIP1, PMEPA1, PMP22, PNMA1, PNP, PNPLA3, PNRC1, PODXL,
POLA1, POLA2, POLD3, POLE, POLE2, POLE3, POLQ, POLR2C, POLR3G, POP5, POPDC1, POPDC3, POR, PORCN, PPARD, PPARG, PPEF1, PPFIBP1, PPFIBP2, PPIF, PPP1R13L, PPP1R14C, PPP1R15A, PPP1R18, PPP1R3B,
PPP1R3C, PRC1, PRDM1, PRICKLE2, PRIM1, PRIM2, PRKAB2, PRKAG2, PRKAR2B, PRKD3, PRR5L, PRRG4, PRSS23, PSAT1, PSD3, PSG1, PSG3, PSG4, PSG6, PSG7, PSG8, PSG9, PSIP1, PSMB9, PSTPIP2,
PTCH2, PTGES, PTGR1, PTGS2, PTHLH, PTK7, PTPN21, PTPRE, PTPRF, PTPRJ, PTPRK, PTTG1, PTTG2, PTTG3P, PTX3, PUS10, PVR, PXDC1, PXDN, PXMP2, PXN, PYGL, PYHIN1, QPCT, QRSL1,
R3HDML, RAB26, RAB27B, RAB38, RAB3B, RAB9A, RACGAP1, RAD18, RAD51, RAD51AP1, RAD51C, RAD54B, RAD54L, RAI14, RALA, RAP1GAP, RARRES1, RASA2, RASEF, RASGEF1A, RASGRF2, RASGRP1, RASGRP3, RASL11A, RASSF6,
RASSF9, RBFOX2, RBL1, RBMS3, RBP1, RBP4, RDH10, RDM1, RELB, REPS2, RERG, RFC2, RFC3, RFC4, RFC5, RFLNB, RFTN1, RFWD3, RHBDF2, RHBDL2, RHCG, RHOBTB3, RHOD, RHOU, RHOV,
RIBC2, RIGI, RIN3, RIPK2, RIPOR1, RMI1, RNASEH2A, RND1, RNF122, RNF182, RNF19B, RNF24, RNF26, RNFT2, ROBO1, ROPN1L, ROS1, RPGRIP1L, RPL27A, RPL39L, RPP40, RPS6KA6, RRM1, RRM2, RRS1,
RTKN2, RTN4IP1, RTN4RL2, RUNX1, S100A16, S100A4, SACK1D, SACK1G, SACS, SAMD4A, SAMD9L, SASS6, SAV1, SCARA5, SCFD2, SCG2, SCG5, SCML2, SCNN1A, SDC4, SDCCAG8, SDS, SELENBP1, SELENOM, SELENOS,
SEMA3A, SEMA3C, SEMA3E, SEMA4B, SEMA7A, SERPINA3, SERPINB1, SERPINB8, SERPINB9, SERPINE1, SERPINE2, SERPINI1, SESN3, SFRP4, SFXN3, SGK1, SGK2, SGO1, SGO2, SGPL1, SGPP2, SH2B3, SH3KBP1, SH3PXD2B, SHC4,
SHCBP1, SHISAL1, SHLD1, SHMT1, SHOX2, SIM2, SIRPA, SKA1, SKIL, SLC12A2, SLC13A5, SLC16A12, SLC16A2, SLC16A6, SLC17A3, SLC19A3, SLC20A1, SLC22A3, SLC22A4, SLC23A1, SLC25A10, SLC25A11, SLC25A33, SLC25A37, SLC26A2,
SLC27A2, SLC27A4, SLC29A4, SLC2A1, SLC2A12, SLC2A6, SLC35F2, SLC36A1, SLC37A1, SLC38A7, SLC39A13, SLC39A14, SLC39A8, SLC40A1, SLC41A2, SLC43A3, SLC45A4, SLC46A3, SLC47A1, SLC47A2, SLC49A4, SLC4A4, SLC4A7, SLC6A12, SLC6A14,
SLC6A15, SLC6A17, SLC7A1, SLC7A2, SLC7A7, SLC8A1, SLC9A7, SLC9B2, SLCO4A1, SLCO4C1, SLCO5A1, SLF1, SLFN11, SLFN13, SLFN5, SLIT3, SLITRK6, SLN, SLPI, SMAD3, SMAD7, SMC2, SMC4, SMOC1, SMTN,
SMURF1, SMURF2, SNAI1, SNRNP25, SNRPD1, SNX10, SOCS2, SOCS3, SOD2, SORCS2, SOWAHC, SOX2, SOX4, SP100, SP140, SP140L, SPARC, SPATA17, SPC24, SPC25, SPDEF, SPDL1, SPHK1, SPINK1, SPOCK1,
SPRY1, SPSB1, SPTLC2, SPTSSA, SPX, SQLE, SQOR, SRGN, SRPX2, SSBP3, SSH1, SSRP1, SSX2IP, ST3GAL1, ST3GAL4, ST6GAL1, ST6GALNAC2, ST8SIA4, STARD4, STAT1, STAT2, STAT4, STAT5A, STC1, STC2,
STEAP3, STIL, STK10, STK32B, STK33, STK38L, STOM, STRA6, STX11, STX1A, STXBP5, SUCNR1, SULF2, SULT1C2, SUSD2, SUSD6, SUV39H1, SUV39H2, SVEP1, SYCP2L, SYNC, SYNDIG1, SYNE1, SYNE2, SYNGR3,
SYT11, SYT13, SYTL2, SYTL5, TACC2, TACC3, TANC2, TAP1, TAPBP, TAPT1, TARS3, TBC1D10A, TBC1D31, TBC1D7, TBL1X, TBL1Y, TBXAS1, TC2N, TCEAL1, TCEANC, TCF19, TCF4, TCF7, TCIM, TCP11L2,
TDO2, TDP1, TENT5A, TESC, TEX30, TFAP2A, TFAP2C, TFF1, TFPI, TFPI2, TGFA, TGFB1I1, TGFBR1, TGFBR2, TGFBR3, THBD, THBS1, THNSL1, THRB, THSD7A, TIAM2, TICRR, TIMELESS, TIMM10, TIMM21,
TIMP2, TIMP3, TIMP4, TINCR, TIPARP, TIPE3, TIPIN, TK1, TLL1, TLN2, TLR1, TLR3, TM4SF19, TM4SF20, TM4SF4, TMC7, TMEFF1, TMEM106B, TMEM116, TMEM132A, TMEM140, TMEM150A, TMEM154, TMEM156, TMEM158,
TMEM165, TMEM171, TMEM205, TMEM37, TMEM45A, TMEM51, TMEM52B, TMEM87B, TMEM88, TMEM92, TMOD2, TMTC2, TNFAIP2, TNFAIP3, TNFAIP6, TNFAIP8, TNFRSF12A, TNFRSF19, TNFRSF21, TNFRSF9, TNIP1, TNRC6C, TNS1, TNS2, TNS4,
TOB1, TOM1, TOP2A, TOPBP1, TOR3A, TP53INP1, TP53INP2, TP63, TPBG, TPCN1, TPD52L1, TPM1, TPRA1, TPST1, TPST2, TPX2, TRAF1, TRAF3, TRAIP, TREM1, TRIM16, TRIM16L, TRIM31, TRIM8, TRIM9,
TRIML2, TRIO, TRNP1, TROAP, TRPA1, TSEN2, TSHZ3, TSPAN15, TSPAN18, TSPAN2, TSPAN5, TSPAN7, TSPYL2, TST, TTF2, TTK, TTLL6, TTPA, TTPAL, TUBA4A, TUBB4B, TUBG1, TUFT1, TYMS, UACA,
UBA6, UBE2C, UBE2S, UBE2T, UBXN8, UCHL5, UCN2, UCP2, UGT2B10, UGT2B11, UGT2B15, UGT2B17, UGT2B28, UGT2B4, UGT2B7, ULBP1, ULBP2, ULBP3, ULK1, UNC93B1, UPK1B, UPK3B, USF1, USP31, USP47,
UXS1, VAV2, VAV3, VCAM1, VCAN, VCL, VDR, VEGFA, VEZT, VGLL3, VIM, VRK1, VSIR, VSTM4, WDHD1, WDR17, WDR45, WDR62, WDR76, WIPF1, WIPI1, WWC2, XDH, XIAP, XRCC2,
XRCC3, XYLT1, YPEL2, YPEL3, ZBTB1, ZC3H12C, ZEB2, ZFP36, ZGRF1, ZHX2, ZNF185, ZNF365, ZNF557, ZNF558, ZNF641, ZRANB3, ZSWIM4, ZWINT, ZYX

Gene set: PMC3577886-pone.0056587.s005.xlsx-24h Up And Down FC 1 5-Unnamed 4
Study: PMC3577886
